GO term: phosphatidylinositol kinase activity
Species: Canis lupus familiaris
Database: Gene Ontology annotations
Description: Catalysis of the reaction: ATP + a phosphatidylinositol = ADP + a phosphatidylinositol phosphate.
Identifier: GO:0052742
Synonyms: 1-phosphatidylinositol kinase activity
Parent terms: is a lipid kinase activity; is a phosphotransferase activity, alcohol group as acceptor
Child terms with annotated genes: 1-phosphatidylinositol-3-phosphate 5-kinase activity (1); 1-phosphatidylinositol 4-kinase activity (4); 1-phosphatidylinositol-3-kinase activity (9); 1-phosphatidylinositol-4-phosphate 5-kinase activity (8); 1-phosphatidylinositol-5-phosphate 4-kinase activity (3); 1-phosphatidylinositol-4-phosphate 3-kinase activity (7); 1-phosphatidylinositol-4,5-bisphosphate 3-kinase activity (5); 1-phosphatidylinositol-5-kinase activity (1)
Aspect: molecular function
Evidence codes: IEA electronic annotation

Genes annotated directly: enables, IEA (18):
- PIP5K1A (phosphatidylinositol-4-phosphate 5-kinase type 1 alpha)
- PIK3CG (phosphatidylinositol-4,5-bisphosphate 3-kinase catalytic subunit gamma)
- PIP4K2A (phosphatidylinositol-5-phosphate 4-kinase type 2 alpha)
- PI4KB (phosphatidylinositol 4-kinase beta)
- PIK3CD (phosphatidylinositol-4,5-bisphosphate 3-kinase catalytic subunit delta)
- PIP4K2B (phosphatidylinositol-5-phosphate 4-kinase type 2 beta)
- PIK3CB (phosphatidylinositol-4,5-bisphosphate 3-kinase catalytic subunit beta)
- PIK3C2B (phosphatidylinositol-4-phosphate 3-kinase catalytic subunit type 2 beta)
- PIP5K1B (phosphatidylinositol-4-phosphate 5-kinase type 1 beta)
- PIK3C3 (phosphatidylinositol 3-kinase catalytic subunit type 3)
- PIP5KL1 (phosphatidylinositol-4-phosphate 5-kinase like 1)
- PIK3CA (phosphatidylinositol-4,5-bisphosphate 3-kinase catalytic subunit alpha)
- PI4KA (phosphatidylinositol 4-kinase alpha)
- PIKFYVE (phosphoinositide kinase, FYVE-type zinc finger containing)
- PIP4K2C (phosphatidylinositol-5-phosphate 4-kinase type 2 gamma)
- PIP5K1C (phosphatidylinositol-4-phosphate 5-kinase type 1 gamma)
- PIK3C2G (phosphatidylinositol-4-phosphate 3-kinase catalytic subunit type 2 gamma)
- PIK3C2A (phosphatidylinositol-4-phosphate 3-kinase catalytic subunit type 2 alpha)

Further genes annotated to more specific terms (3):
PI4K2A, PI4K2B, ATM
